SS18L1
Homo sapiens, miEAA, miRTarBase mature

microRNAs (13):
- hsa-miR-125a-3p
- hsa-miR-3155a
- hsa-miR-3155b
- hsa-miR-3663-5p
- hsa-miR-3934-5p
- hsa-miR-4454
- hsa-miR-484
- hsa-miR-5587-5p
- hsa-miR-6131
- hsa-miR-6801-5p
- hsa-miR-6843-3p
- hsa-miR-6848-3p
- hsa-miR-764
